# neuroblast division

Organism: Drosophila melanogaster
Source: Gene Ontology annotations
Aspect: biological process
Evidence codes: IMP mutant phenotype

The process resulting in the physical partitioning and separation of a neuroblast into daughter cells. A neuroblast is any cell that will divide and give rise to a neuron.

Genes annotated directly (3):
- jar (jaguar): involved in, IMP PMID:12586070
- ric8a (ric8a): involved in, IMP PMID:16228011; IMP PMID:16228012
- tll (tailless): involved in, IMP PMID:19084514

Further genes annotated to more specific terms (44):
- Cep135 (Centrosomal protein 135kDa)
- pins (partner of inscuteable)
- mgr (merry-go-round)
- tws (twins)
- Sgt1 (suppressor-of-G2-allele-of-skp1)
- cnn (centrosomin)
- CG43324 (uncharacterized protein)
- msps (mini spindles)
- Cdk1 (Cyclin-dependent kinase 1)
- mira (miranda)
- mud (mushroom body defect)
- numb (numb)
- eas (easily shocked)
- insc (inscuteable)
- scrt (scratch)
- wor (worniu)
- baz (bazooka)
- Ankle2 (Ankle2)
- l(2)gl (lethal (2) giant larvae)
- pon (partner of numb)
- CG12605 (uncharacterized protein)
- Lkb1 (Lkb1 kinase)
- Galphai (G protein alpha subunit i)
- Tbcd (Tubulin-binding cofactor D)
- Cdc42 (Cell division cycle 42)
- CycA (Cyclin A)
- flfl (falafel)
- sna (snail)
- Gbeta13F (G protein beta subunit 13F)
- loco (locomotion defects)
- Ggamma1 (G protein gamma subunit 1)
- clu (clueless)
- pros (prospero)
- Zif (Zinc-finger protein)
- wake (wide awake)
- Pfdn2 (Prefoldin 2)
- Kah (Kahuli)
- ana2 (anastral spindle 2)
- aPKC (atypical protein kinase C)
- esg (escargot)
- Arl2 (ADP ribosylation factor-like 2)
- par-6 (par-6)
- mts (microtubule star)
- brat (brain tumor)

Identifier: GO:0055057
Synonyms: neuroblast cell division
Parent terms: is a cell division; part of neuroblast proliferation
Child terms with annotated genes: asymmetric neuroblast division (44)
